# Glutamatergic neuron, Lateral hypothalamus

Organism: Mus musculus
Source: CellMarker 2.0
Tissue: Lateral hypothalamus
Condition: normal

Marker genes (1):
- Slc17a6 (solute carrier family 17 (sodium-dependent inorganic phosphate cotransporter), member 6): experiment (PMID 35051354)

Cell Ontology: CL:0000679
Papers: Lateral hypothalamic neuronal ensembles regulate pre-sleep nest-building behavior. Current biology : CB 2022 (PMID 35051354)
